Set: thrombin receptor-activating peptide SFLLRNPNDKY
Species: Homo sapiens
Database: Harmonizome dataset CTD Gene-Chemical Interactions
Link: http://ctdbase.org/detail.go?type=chem&acc=C096900
Set type: chemical
Association: gene-chemical associations by manual literature curation
Measurement: association by literature curation

Genes (29):
- FGG (fibrinogen gamma chain)
- VCL (vinculin)
- IGHG1 (immunoglobulin heavy constant gamma 1 (G1m marker))
- PDGFB (platelet derived growth factor subunit B)
- DCD (dermcidin)
- SERPINA1 (serpin family A member 1)
- SBSN (suprabasin)
- IGKC (immunoglobulin kappa constant)
- TF (transferrin)
- APOA1 (apolipoprotein A1)
- PPBP (pro-platelet basic protein)
- FGA (fibrinogen alpha chain)
- IGLC2 (immunoglobulin lambda constant 2)
- PF4V1 (platelet factor 4 variant 1)
- PF4 (platelet factor 4)
- ACTN1 (actinin alpha 1)
- FGB (fibrinogen beta chain)
- OSM (oncostatin M)
- FLNA (filamin A)
- ANG (angiogenin)
- THBS1 (thrombospondin 1)
- ACTA1 (actin alpha 1, skeletal muscle)
- ALB (albumin)
- ACTG1 (actin gamma 1)
- HBZ (hemoglobin subunit zeta)
- ACTB (actin beta)
- YWHAZ (tyrosine 3-monooxygenase/tryptophan 5-monooxygenase activation protein zeta)
- CXCL1 (C-X-C motif chemokine ligand 1)
- SPARC (secreted protein acidic and cysteine rich)
